Organism: Homo sapiens
Source: DisGeNET, all sources
Class: Disease or Syndrome

Score 0.3 or more (1):
ADCY10

Score below 0.1, mostly text-mined (19):
VDR CASR CLCN5 PTH SPP1 TRPV5 AMBP APRT BMP2 CLC DMD MFAP1 TNFRSF11B SLC12A1 SLC12A3 TGFB1 UMOD BEST1 CLDN14

Disease: Idiopathic hypercalciuria
UMLS: C0543800
